# central complex development

Organism: Drosophila melanogaster
Source: Gene Ontology annotations
Aspect: biological process
Evidence codes: IMP mutant phenotype

The process whose specific outcome is the progression of the central complex over time, from its formation to the mature structure. The central complex region of the insect brain is thought to be crucial for control of locomotive behavior. Located in the middle of the two protocerebral hemispheres, it comprises four neuropilar regions, the fan-shaped body, the ellipsoid body, the protocerebral bridge and the paired noduli.

Genes annotated directly (10):
- robo3 (roundabout 3): involved in, IMP PMID:16003521
- ccb (central complex broad): involved in, IMP PMID:10512977
- Nrg (Neuroglian): involved in, IMP PMID:16268990
- ebo (ellipsoid body open): involved in, IMP PMID:10512977
- Ptpmeg (Protein tyrosine phosphatase Meg): involved in, IMP PMID:17138662
- Ten-a (Tenascin accessory): involved in, IMP PMID:10512977; IMP PMID:23437330
- Tao (Tao): involved in, IMP PMID:21248138
- robo2 (roundabout 2): involved in, IMP PMID:16003521
- Sema5c (Semaphorin 5c): involved in, IMP PMID:17435226
- ey (eyeless): involved in, IMP PMID:19666017

Identifier: GO:0048036
Synonyms: central body development
Parent terms: is a animal gross anatomical part developmental process; part of brain development
